inositol-3,5-bisdiphosphate-2,3,4,6-tetrakisphosphate 5-diphosphatase activity
Saccharomyces cerevisiae S288C, Gene Ontology annotations

Catalysis of the reaction: 3,5-bisdiphospho-1D-myo-inositol 2,3,4,6-tetrakisphosphate + H2O = 3-diphospho-1D-myo-inositol 1,2,4,5,6-pentakisphosphate + phosphate + 2 H+.

Identifier: GO:0052848
Parent terms: is a inositol bisdiphosphate tetrakisphosphate diphosphatase activity
Aspect: molecular function
Evidence codes: EXP inferred from experiment; IEA electronic annotation

Genes annotated directly (1):
- SIW14 (putative tyrosine protein phosphatase SIW14): enables, EXP PMID:29540476; EXP PMID:35640071; IEA
